# dead eggs laid WBPhenotype:0000274

Organism: Caenorhabditis elegans
Source: WormEnrichr library Phenotypes WormBase 2018
Set type: genes associated with a phenotype

Genes (90):
- act-1 (Actin-1)
- act-2 (Actin-2)
- act-3 (Actin-3)
- act-5 (Actin)
- ajm-1 (Apical junction molecule;Apical junction molecule ajm-1)
- atg-7 (Ubiquitin-like modifier-activating enzyme ATG7)
- byn-1 (Cell adhesion protein byn-1)
- C27A2.12 (Histidine acid phosphatase)
- C33D12.17 (ncRNA)
- cdc-25.2 (M-phase inducer phosphatase;M-phase inducer phosphatase cdc-25.2)
- ceh-31 (Homeobox protein ceh-31)
- chaf-2 (CAF1B/HIR1 beta-propeller domain-containing protein)
- cmtr-1 (Cap-specific mRNA (nucleoside-2'-O-)-methyltransferase 1)
- cpar-1 (Histone H3-like centromeric protein cpar-1)
- cpf-2 (RRM domain-containing protein)
- cpsf-4 (Cleavage and polyadenylation specificity factor subunit 4)
- cul-2 (Cullin-2)
- cyc-2.1 (Cytochrome c 2.1)
- daf-16 (Forkhead box protein O)
- ddx-23 (putative ATP-dependent RNA helicase DDX23)
- dut-1 (dUTP diphosphatase)
- dyci-1 (WD_REPEATS_REGION domain-containing protein)
- egl-19 (Voltage-dependent L-type calcium channel subunit alpha)
- egl-30 (Guanine nucleotide-binding protein subunit alpha)
- elac-2 (Zinc phosphodiesterase ELAC protein 2 homolog;ribonuclease Z)
- exos-4.1 (Putative exosome complex component RRP41)
- exos-9 (Exosome complex component RRP45)
- F27C1.3 (Dauer Up-Regulated)
- F30A10.9 (PIN domain-containing protein)
- F54C9.9 (Protein KRI1 homolog)
- F55F10.1 (Midasin;VWFA domain-containing protein)
- fbn-1 (EGF-like domain-containing protein)
- hcp-6 (Condensin-2 complex subunit hcp-6)
- helq-1 (Helicase POLQ-like)
- him-14 (MutS protein homolog him-14)
- him-3 (HORMA domain-containing protein)
- hmg-4 (FACT complex subunit SSRP1-A)
- hsp-2 (pseudo)
- hsp-60 (Chaperonin homolog Hsp-60, mitochondrial;Heat shock protein 60)
- icp-1 (Inner centromere protein ARK-binding domain-containing protein)
- ify-1 (Securin-like protein)
- klp-3 (Kinesin-like protein;Kinesin-like protein klp-3)
- larp-1 (La-related protein 1)
- mog-4 (putative pre-mRNA-splicing factor ATP-dependent RNA helicase mog-4)
- mom-2 (Protein mom-2)
- mrpl-10 (Large ribosomal subunit protein uL10m)
- nhr-61 (Nuclear hormone receptor family member nhr-61;Nuclear receptor)
- npp-9 (Nuclear Pore complex Protein)
- plk-1 (Serine/threonine-protein kinase plk-1)
- pold-2 (putative DNA polymerase delta small subunit)
- prp-21 (uncharacterized protein)
- ptc-1 (Protein patched homolog 1;SSD domain-containing protein)
- R02F2.7 (Myb-binding protein 1A-like protein)
- R13H8.3 (ncRNA)
- R13H8.4 (ncRNA)
- R13H8.5 (ncRNA)
- rad-8 (Reticulon-4-interacting protein 1, mitochondrial)
- rbmx-2 (RRM domain-containing protein)
- ril-1 (RNAi-Induced Longevity)
- rpac-19 (putative DNA-directed RNA polymerases I and III subunit RPAC2)
- rpl-19 (Large ribosomal subunit protein eL19)
- rpl-22 (Large ribosomal subunit protein eL22)
- rps-8 (Small ribosomal subunit protein eS8)
- rpt-5 (26S protease regulatory subunit 6A)
- ruvb-2 (RuvB-like 2)
- skn-1 (BZIP domain-containing protein;Protein skinhead-1)
- sna-2 (Small Nuclear RNA (snRNA) Associated protein)
- snap-1 (Alpha-soluble NSF attachment protein;C2H2-type domain-containing protein)
- sor-1 (Sop-2-related protein 1)
- stam-1 (Signal transducing adapter molecule 1)
- stn-1 (Syntrophin-1)
- T23D8.3 (Protein LTV1 homolog)
- tag-335 (Mannose-1-phosphate guanylyltransferase catalytic subunit beta)
- tba-1 (Tubulin alpha chain)
- tbb-2 (Tubulin beta-2 chain)
- tbg-1 (Tubulin gamma chain)
- tin-9.2 (Mitochondrial import inner membrane translocase subunit Tim10B)
- tpxl-1 (TPX2 domain-containing protein)
- ubc-7 (putative ubiquitin-conjugating enzyme E2 7)
- ubq-1 (Ubiquitin-related)
- unc-51 (Serine/threonine-protein kinase unc-51)
- unc-62 (Homeobox protein unc-62)
- utp-14 (Small-subunit processome)
- vab-10 (Calponin-homology (CH) domain-containing protein;GAR domain-containing protein;Microtubule-actin cross-linking factor 1;Nesprin-1;Spectrin beta chain)
- wdr-46 (WD repeat-containing protein 46)
- Y39G10AR.9 (WD_REPEATS_REGION domain-containing protein)
- Y45F10D.7 (Small-subunit processome Utp21 domain-containing protein)
- Y54E10A.10 (Ribosome production factor 2 homolog)
- Y71G12B.30 (Serine/threonine-protein phosphatase)
- ZC434.4 (Ribosomal RNA-processing protein 7 homolog)
